Gene set: txnip
Organism: Homo sapiens
Source: Harmonizome dataset GeneRIF Biological Term Annotations
Set type: biological term
Association: gene-biological term associations from literature-supported statements describing functions of genes
Measurement: association by literature curation
thioredoxin interacting protein.  (NCBI Entrez Gene Database, 10628)

Genes (26):
ARRDC3, ARRDC4, CDKN1B, DDIT4, ECD, FOXO1, HDAC10, HIF1A, IGFBP3, KDR, KLF6, MAP3K5, MAPK14, MLXIP, MLXIPL, MTOR, NRN1, PDIA6, PPARG, PTK2, RABEP1, RBMX, SLC2A1, TP53, TXN,
TXNIP
